Organism: Danio rerio
Source: Gene Ontology annotations
Aspect: cellular component
Further genes annotated only to more specific terms: 322
Evidence codes: IBA biological aspect of ancestor; IDA direct assay; IEA electronic annotation; IGI genetic interaction; ISS sequence or structural similarity

Genes annotated directly (9):
- appl1 (adaptor protein, phosphotyrosine interacting with PH domain and leucine zipper 1): located in, IGI with rab5c PMID:18455989
- clvs2 (clavesin 2): is active in, IBA | located in, ISS
- pi4k2a (phosphatidylinositol 4-kinase type 2 alpha): is active in, IBA | located in, ISS; IEA
- pllp (plasmolipin): located in, IDA PMID:25706235
- tmem175 (transmembrane protein 175): is active in, IBA | located in, ISS
- vps26a (VPS26, retromer complex component A): is active in, IBA | located in, ISS
- vps26b (VPS26, retromer complex component B): is active in, IBA | located in, ISS; IEA
- vps35l (VPS35 endosomal protein sorting factor like): is active in, IBA | located in, ISS; IEA
- zfyve9a (zinc finger, FYVE domain containing 9a): located in, IDA PMID:25706234; IEA

Genes annotated directly: located in, IEA (43):
abcb6a, abcb6b, ackr3a, ankrd13a, bin1a, birc6, cdh31, cdkn1ba, chmp1b, chmp3, cubn, ehbp1, ehbp1l1a, ehbp1l1b, fgfr4, flot1a, flot1b, fyco1a, gapvd1, lpar2b, mvb12a, oprm1, pcsk9, ptp4a1, ptp4a3b,
rab35a, rnf167, si:dkey-16l2.16, si:dkey-30c15.12, snx17, sppl2b, tlr8a, tlr8b, tlr9, tnk2a, tnk2b, tsg101b, usp8, vps35, vps8, zfyve16, zfyve9b, znrf1

Genes annotated directly: located in, ISS; IEA (9):
ubap1, tollip, cdh1, flot2a, vma22, ccdc22, becn1, vps36, entr1

Genes annotated directly: is active in, IBA (40):
dop1b, astn1, rab3da, rab11fip2, rab33bb, pi4k2b, atp9b, uvrag, stambpa, vps18, bace2, snx10a, epn1a, washc4, rab13, tom1, rab44, rab3db, steap3, epn3b, rab3c, rab40b, gpr61, si:ch211-51c14.1, pacsin1a,
si:rp71-46j2.7, tom1l2a, pacsin1b, stambpl1, steap4, rab3b, snx6, snx10b, vps26bl, vamp7, pacsin2, ap1ar, washc5, vps29, pdcd6ip

Genes annotated directly: located in, ISS (4):
- rab11fip3 (RAB11 family interacting protein 3 (class II))
- rab11fip4a (RAB11 family interacting protein 4 (class II) a)
- rab11fip4b (RAB11 family interacting protein 4 (class II) b)
- slc46a1 (solute carrier family 46 member 1)

Genes annotated directly: is active in, IBA | located in, IEA (4):
ptpn23b, snx11, ociad1, ptpn23a

GO term: endosome
A vacuole to which materials ingested by endocytosis are delivered.
Identifier: GO:0005768
Parent terms: is a cytoplasmic vesicle; part of endomembrane system
Child terms with annotated genes: early endosome (132); late endosome (137); endosome membrane (253); endosome lumen (2); CORVET complex (3); endolysosome (2); ESCRT complex (23); recycling endosome (77); postsynaptic endosome (3); TRAPPII protein complex (4)
